# flower development (GO:0009908)

Organism: Arabidopsis thaliana
Source: miEAA, GO Annotations indirect mature

microRNAs (9):
ath-miR156a-5p, ath-miR156f-5p, ath-miR157a-5p, ath-miR167a-5p, ath-miR167b, ath-miR172b-3p, ath-miR172c, ath-miR172d-3p, ath-miR173-5p
